GO term: N-terminal peptidyl-glycine methylation
Species: Xenopus tropicalis
Database: Gene Ontology annotations
Description: The methylation of the N-terminal glycine of proteins to form the derivative N-methylglycine.
Identifier: GO:0018013
Parent terms: is a N-terminal protein amino acid methylation; is a peptidyl-glycine modification
Aspect: biological process
Evidence codes: ISS sequence or structural similarity

Genes annotated directly (1):
- ntmt1 (N-terminal Xaa-Pro-Lys N-methyltransferase 1): acts upstream of or within, ISS
